microRNA set: DNA-binding transcription factor binding (GO:0140297)
Species: Mus musculus
Database: miEAA, GO Annotations indirect mature

microRNAs (280):
mmu-miR-130b-3p, mmu-miR-27a-3p, mmu-let-7b-5p, mmu-miR-26b-5p, mmu-miR-130a-3p, mmu-miR-138-5p, mmu-miR-3065-5p, mmu-miR-6901-3p, mmu-miR-1b-5p, mmu-miR-124-3p, mmu-miR-204-5p, mmu-miR-133a-5p, mmu-miR-1a-3p, mmu-miR-3098-3p, mmu-miR-126a-5p, mmu-miR-466p-3p, mmu-miR-344c-3p, mmu-miR-6927-3p, mmu-miR-466b-3p, mmu-miR-759, mmu-miR-21a-5p, mmu-miR-6940-3p, mmu-miR-29b-3p, mmu-miR-362-3p, mmu-miR-384-3p,
mmu-miR-3105-3p, mmu-miR-30e-5p, mmu-miR-297c-5p, mmu-miR-125a-5p, mmu-miR-135a-2-3p, mmu-miR-466i-5p, mmu-miR-452-5p, mmu-miR-3064-3p, mmu-miR-16-5p, mmu-miR-410-3p, mmu-miR-291b-3p, mmu-miR-466a-5p, mmu-miR-376c-3p, mmu-miR-497a-5p, mmu-miR-3061-5p, mmu-miR-320-3p, mmu-miR-106a-5p, mmu-miR-7a-5p, mmu-miR-669f-3p, mmu-miR-125b-1-3p, mmu-miR-106b-5p, mmu-miR-1936, mmu-miR-1955-3p, mmu-miR-342-3p, mmu-miR-1950,
mmu-miR-128-3p, mmu-miR-677-5p, mmu-miR-142a-3p, mmu-miR-3067-5p, mmu-miR-760-5p, mmu-miR-467e-5p, mmu-miR-3083-5p, mmu-miR-216a-5p, mmu-miR-34a-5p, mmu-miR-361-5p, mmu-miR-148b-3p, mmu-miR-5129-5p, mmu-miR-1960, mmu-miR-5113, mmu-miR-425-5p, mmu-miR-186-5p, mmu-miR-24-3p, mmu-miR-543-3p, mmu-miR-466p-5p, mmu-miR-34b-3p, mmu-miR-338-3p, mmu-miR-5101, mmu-miR-590-3p, mmu-miR-26a-5p, mmu-miR-466e-5p,
mmu-miR-144-3p, mmu-miR-3084-3p, mmu-miR-195a-5p, mmu-miR-181c-5p, mmu-miR-3110-5p, mmu-miR-758-3p, mmu-miR-181a-5p, mmu-miR-466i-3p, mmu-miR-449a-5p, mmu-miR-1198-5p, mmu-miR-3093-5p, mmu-miR-705, mmu-miR-466q, mmu-miR-1187, mmu-miR-329-3p, mmu-miR-7035-3p, mmu-miR-335-3p, mmu-miR-127-3p, mmu-miR-1197-3p, mmu-miR-467h, mmu-let-7c-5p, mmu-miR-434-3p, mmu-miR-7042-3p, mmu-miR-709, mmu-miR-466o-3p,
mmu-miR-344-3p, mmu-miR-429-3p, mmu-miR-7648-5p, mmu-miR-222-3p, mmu-miR-30c-5p, mmu-miR-211-5p, mmu-miR-205-5p, mmu-miR-20b-5p, mmu-miR-1199-5p, mmu-miR-136-5p, mmu-miR-1192, mmu-miR-5119, mmu-miR-340-5p, mmu-miR-2861, mmu-miR-5127, mmu-miR-19b-3p, mmu-miR-1903, mmu-miR-503-5p, mmu-miR-467b-5p, mmu-miR-671-3p, mmu-miR-1894-5p, mmu-miR-206-3p, mmu-miR-20a-5p, mmu-miR-148a-3p, mmu-miR-185-5p,
mmu-miR-155-5p, mmu-miR-3078-5p, mmu-miR-146b-5p, mmu-miR-301b-3p, mmu-miR-466e-3p, mmu-miR-199a-5p, mmu-miR-1264-3p, mmu-miR-125b-5p, mmu-miR-297b-3p, mmu-miR-1929-5p, mmu-miR-18a-5p, mmu-miR-466m-3p, mmu-miR-467f, mmu-miR-9-5p, mmu-miR-297a-5p, mmu-miR-876-5p, mmu-miR-6951-5p, mmu-miR-3100-5p, mmu-miR-466l-5p, mmu-miR-3089-5p, mmu-miR-132-3p, mmu-miR-467g, mmu-miR-470-5p, mmu-miR-665-3p, mmu-miR-377-3p,
mmu-miR-466k, mmu-miR-3060-3p, mmu-miR-134-5p, mmu-miR-690, mmu-miR-5110, mmu-miR-694, mmu-miR-146a-5p, mmu-miR-669c-3p, mmu-miR-324-3p, mmu-miR-200a-3p, mmu-miR-129-5p, mmu-miR-149-5p, mmu-miR-27b-3p, mmu-miR-3087-3p, mmu-miR-6945-3p, mmu-miR-455-3p, mmu-miR-511-3p, mmu-miR-217-5p, mmu-miR-466l-3p, mmu-miR-3082-3p, mmu-miR-742-3p, mmu-miR-3102-3p, mmu-miR-124-5p, mmu-miR-290a-5p, mmu-miR-300-3p,
mmu-miR-669m-3p, mmu-miR-706, mmu-miR-10a-5p, mmu-miR-669e-5p, mmu-miR-22-3p, mmu-miR-3473d, mmu-miR-466d-3p, mmu-miR-7685-5p, mmu-miR-3074-5p, mmu-miR-18b-5p, mmu-miR-126a-3p, mmu-miR-223-3p, mmu-miR-692, mmu-miR-466f-3p, mmu-miR-181b-5p, mmu-miR-3082-5p, mmu-miR-140-3p, mmu-miR-712-5p, mmu-miR-3098-5p, mmu-miR-326-3p, mmu-miR-216b-5p, mmu-miR-3968, mmu-miR-200c-3p, mmu-miR-327, mmu-miR-339-5p,
mmu-miR-376b-3p, mmu-miR-3572-3p, mmu-miR-7233-3p, mmu-miR-183-5p, mmu-miR-344d-3p, mmu-miR-101a-3p, mmu-miR-203-5p, mmu-miR-298-5p, mmu-miR-451a, mmu-miR-182-5p, mmu-miR-466n-3p, mmu-miR-3102-5p, mmu-miR-674-5p, mmu-miR-34c-5p, mmu-miR-140-5p, mmu-miR-1904, mmu-miR-301a-3p, mmu-miR-122-5p, mmu-miR-450b-5p, mmu-miR-7b-5p, mmu-miR-497b, mmu-miR-199a-3p, mmu-miR-5135, mmu-miR-3059-5p, mmu-miR-208a-3p,
mmu-miR-34b-5p, mmu-miR-881-3p, mmu-miR-101b-3p, mmu-miR-721, mmu-miR-375-3p, mmu-miR-717, mmu-miR-362-5p, mmu-miR-29a-3p, mmu-miR-450b-3p, mmu-miR-466c-3p, mmu-miR-292a-5p, mmu-miR-466a-3p, mmu-miR-431-5p, mmu-miR-3473c, mmu-miR-181d-5p, mmu-miR-29c-3p, mmu-miR-541-5p, mmu-miR-343, mmu-miR-212-3p, mmu-miR-344f-3p, mmu-miR-495-3p, mmu-miR-125a-3p, mmu-miR-3971, mmu-miR-7217-5p, mmu-miR-344f-5p,
mmu-miR-23a-3p, mmu-miR-323-5p, mmu-miR-5123, mmu-miR-686, mmu-miR-17-5p, mmu-miR-23b-5p, mmu-miR-7013-3p, mmu-miR-15a-5p, mmu-miR-152-3p, mmu-miR-484, mmu-miR-466d-5p, mmu-miR-7026-5p, mmu-miR-27a-5p, mmu-miR-23b-3p, mmu-miR-499-5p, mmu-miR-5125, mmu-miR-208b-3p, mmu-miR-680, mmu-miR-335-5p, mmu-miR-93-5p, mmu-miR-344e-3p, mmu-miR-5107-5p, mmu-miR-762, mmu-miR-10b-5p, mmu-miR-615-5p,
mmu-miR-1195, mmu-miR-297b-5p, mmu-miR-133a-3p, mmu-miR-150-5p, mmu-miR-210-3p
